# Ral protein signal transduction

Organism: Canis lupus familiaris
Source: Gene Ontology annotations
Aspect: biological process
Evidence codes: IBA biological aspect of ancestor; IEA electronic annotation

An intracellular signaling cassette in which a small monomeric GTPase of the RaI subfamily relays a signal.

Genes annotated directly (2):
- NKIRAS1 (NFKB inhibitor interacting Ras like 1): involved in, IEA
- NKIRAS2 (NFKB inhibitor interacting Ras like 2): involved in, IBA; IEA

Identifier: GO:0032484
Parent terms: is a small GTPase-mediated signal transduction
